# HOXC4 (homeobox C4)

Organism: Homo sapiens
Source: ChEA3 tissue library, fibroblast
Content: genes co-expressed with the factor in samples of this tissue

Co-expressed genes (300):
HOXC6 HOXC8 EN1 HOXD4 HOXC5 NRN1 AC009336.19 TENM2 ISLR RP11-834C11.12 SLIT3 ADAMTSL1 TMEM119 KCNK2 IRX1 IRX5 HTRA1 ADCY7 RAD23B TAFA5 HOXD8 NFIX FYN BMPER CTSZ
SGCD C11orf87 TBX1 MYO1D PLPP3 HOXB8 CERCAM WIPF1 GREM2 SETD7 ATP8B2 XG JDP2 METRNL MLLT1 ZNF503 CYTH3 NDNF FKBP9 ITGA11 SORCS2 RCN3 ITGBL1 ESYT2 NDST1
GNAS VSTM4 ZBTB4 RXRA NUCB1 HOXD3 LOX NTN1 DENND5A TMEM250 MMP2 FBLN2 SYNPO2 CD68 TNRC18 CD109 HSPB7 SP9 COL6A1 RBL2 LAMP1 CSF1 ADAM12 CCDC80 AC138969.4
FOXD1 LRP3 LAMB2 MXRA7 CNTN3 CTDSP1 MAST2 MXRA5 COL12A1 NR1D2 COL6A2 MAZ ABCA2 LTBP2 THRA TESK1 CYBRD1 TIMP2 ARHGAP35 RCAN2 ZBTB47 CIZ1 ITGB2 TGFBR3 COL3A1
GABRE RECK DIRAS1 WDTC1 DLST PPP1R9B AP2A2 APLP2 GRINA RABGAP1 FN1 TTC7A NAGLU SELENON ADRA2A DAB2 EHBP1L1 WIZ EMILIN2 BTBD2 PAM CD99L2 ZNF358 IRX2 VEGFB
MRC2 DNM1 NKX2-6 FBRS ST6GALNAC6 COMP PLBD2 SERTAD2 CNOT12 LAMA4 LRRN4CL EHBP1 CPXM2 HHIPL1 LYNX1 SNX9 COL8A2 TWIST2 FKBP8 NPIPA1 NFE2L1 MAP4K4 SMARCA2 PACS1 CTDNEP1
RARA RAB35 RAB11FIP3 MTURN TBC1D9B SLC2A4RG SSC5D WDR82 PLEKHM2 ZNF664 USF2 LOXL1 NDRG1 COL16A1 GRIA3 FLRT2 TSHZ2 SIRPA GPNMB ADGRA2 PPDPF PARP10 SKI CIC ERF
ARHGAP21 ATF5 HOXB9 GNA11 SRC GDPD5 CALM3 UBXN6 NATD1 CMTR1 VEGFA TSPAN18 MLLT6 FBN1 VASN SH3PXD2B ENPP2 SPAG9 DSE EMP1 PTPRM TEF ATF4 IRX3 BACE1
CLSTN1 FGFRL1 ALDH1L2 ATP11B EVC GPR153 CDC42BPB RP11-958N24.1 HEPH ZNF777 COL8A1 LRP1 LRRC15 CSMD2 RANBP9 ZSWIM8 FUCA1P1 ABR CDK16 B4GALT2 IL20RB MTSS2 GDI1 CBX7 ATF6B
CTDSP2 JCAD HSPG2 STAT6 CLEC2A ADAMTS10 ADD1 RP11-1212A22.1 GREM1 CYB5R3 PRKCSH MBTPS1 SLC35E2B RFLNA SNX33 UBL3 LRRC32 THBS2 PXDC1 PRKACA WDR81 PIK3R2 LZTR1 CCN4 KDM5C
MYO1B ZBTB22 UBTF YPEL3 NR3C1 TOM1 RXRB IQSEC1 NEK9 FAM20B ADM ZBTB7B HDAC5 FAM168A TXNDC5 MFAP5 TENM3 XPOT ARAP1 HOXC10 HDAC7 SHOX2 MGAT4B RAB3IL1 PDGFRB
RIN3 TNS1 IGFBP3 COL1A2 JAK1 TLN2 TGFB1 TFE3 CH25H MAN1A1 ABL1 VGLL3 RTN4RL1 COL5A1 PKD1 MAP3K3 TWIST1 ADAMTS5 ATRN MAMLD1 RHOQ PRRX1 NFASC ANO6 TRAK1
